Term: epithelium
Species: Homo sapiens
Database: TISSUES (Jensen lab), knowledge channel; confidence from 1 to 5
Description: A membranous cellular tissue that covers a free surface or lines a tube or cavity of an animal body and serves especially to enclose and protect the other parts of the body, to produce secretions and excretions, and to function in assimilation.
Identifier: BTO:0000416
Parent terms: is a integument
Child terms with annotated genes: renal epithelium (31); neuroepithelium (10); endothelium (145); epithelial cell (2); respiratory epithelium (22); intestinal epithelium (13); tongue epithelium (1); retinal pigment epithelium (23); tracheal epithelium (3); umbilical vein endothelium (47); breast epithelium (3); glomerular epithelium (1); ciliary epithelium (1); oral epithelium (1); thymic epithelium (1); lens epithelium (20); squamous epithelium (2); capsular epithelium (1); prostate gland epithelium (448); nasopharynx epithelium (2)
Aspect: BrendaTissueOBO

Genes annotated directly: confidence 4, UniProtKB-RC (734):
A2M, ABCB5, ABCB6, ABHD17A, ABI1, ACADS, ACE, ACP3, ACTA1, ACTG2, ADAMTS1, ADAMTSL1, ADCK5, ADD2, ADGRG1, ADRA1A, ADRA1D, ADRB2, AEBP1, AGBL1, AGRN, AIF1, AIG1, AKAP12, AKAP14,
AKT1S1, AKT2, ALG5, ALKBH4, ALS2CL, ANGPT2, ANGPTL4, ANKMY2, ANKRD23, ANO4, ANPEP, ANTXR1, ANTXR2, ANXA2, AP3M1, APBB2, APOL2, APOL3, AQP1, AR, ARG2, ARHGAP27, ARHGEF10, ARHGEF12, ARHGEF26,
ARHGEF28, ARHGEF5, ARL1, ARL4A, ARMC10, ARMS2, ARNT, ARPC4, ARPC4-TTLL3, ASXL1, ATG4A, ATG9A, ATOH8, ATP13A1, ATP1A1, ATP1B1, ATP1B2, ATP2C2, ATP5MK, ATP6AP2, ATP7A, ATRIP, AUNIP, AURKAIP1, AZGP1,
BCAP29, BCL9L, BCO1, BLVRA, BMAL2, BMPR1B, BMX, BPIFA1, BPIFB1, BSPRY, C11orf52, C18orf32, C5orf46, CALML4, CAP2, CARHSP1, CAVIN3, CBFA2T2, CCDC134, CCDC40, CCDC6, CCL23, CCN2, CCNG1, CCNO,
CD109, CD44, CDC40, CDC5L, CDCA8, CDH5, CELA2A, CELA3A, CENPP, CFAP45, CFLAR, CGAS, CGN, CHD1L, CHMP4A, CHRM5, CHST1, CHST2, CKS1B, CLCN2, CLCN3, CLCN4, CLCN5, CLCN6, CLCN7,
CLDN2, CLDN5, CLNS1A, CLTB, CMPK2, CMTM6, CNKSR1, CNOT7, COA7, COG2, COMMD4, COX17, COX20, COX7A2, COX7A2L, CPNE4, CPT1C, CS, CSGALNACT2, CST6, CSTF3, CTC1, CTNNA1, CTRB2, CTSF,
CTSL, CTSZ, CUL2, CWF19L2, CXCL10, CXCL14, CXCL5, CXCR3, CYP4F22, DAZAP1, DCBLD2, DDB2, DDI2, DDX52, DEFB103A, DEFB103B, DGKE, DGKZ, DHRS9, DHX15, DISP1, DMPK, DNAAF19, DNAH11, DNAH7,
DNAH9, DNAJB12, DNAJB6, DNAJC13, DNAJC25, DOCK5, DPP4, DPY19L3, DRG1, DSG4, DUOXA1, EBPL, ECE1, ECSCR, EDNRB, EIF3M, EIF4E2, EIF5A, ELOVL7, EMCN, ENDOV, ENPP3, ENTREP2, EPHA2, EPHX2,
EPS8L2, ERGIC2, ERLIN2, ERN1, ESM1, ESR2, ETAA1, EYA2, EYA4, F3, FADD, FADS1, FADS2, FAM162A, FAM222B, FAM24B, FARS2, FBN2, FBXO30, FBXO9, FCER1A, FCGBP, FGD6, FGF8, FHOD1,
FIBP, FKBP15, FKBP5, FKBP8, FLNB, FN1, FOCAD, FOLH1, FOSL1, FOSL2, FOXE3, FSCN3, G3BP1, GABPB1, GADD45A, GALNT11, GALNT6, GAPT, GATA2, GBP3, GCNT2, GFER, GIMAP2, GLIPR2, GLT8D2,
GNAQ, GNPDA2, GNS, GOLGB1, GOLPH3, GP1BA, GPR157, GPS1, GPX2, GRB7, GRHL3, GRINA, GRIPAP1, GRK5, GRTP1, GTF2B, HAS3, HAUS4, HECTD3, HERC6, HERPUD1, HERPUD2, HEXIM2, HGD, HHIP,
HINT1, HNMT, HOXB13, HPGD, HPSE2, HRH1, HS3ST1, HSD17B2, HSD17B6, HSPBAP1, ICAM2, IDS, IFIT1, IFITM3, IFNGR1, IKBIP, IL11, IL13RA2, IL17RE, IL33, IL36G, ILDR1, INPP4B, IRAK2, IRX4,
ITGA2, ITGA4, ITGAV, ITGB5, ITPRID2, IWS1, J3QL51_HUMAN, JAG1, JAM2, KANSL1L, KAT7, KCNAB2, KCNB1, KCNC3, KCNIP2, KCNJ2, KCNMA1, KCNMB2, KCNN4, KCNS1, KCNS3, KGD4, KIAA1217, KIF20A, KIF22,
KLC4, KLK10, KLK11, KLK2, KLK3, KLK7, KRCC1, KRT7, KRT80, LAMC1, LCN1, LCP1, LCP2, LEPROT, LGALS8, LIG3, LIG4, LIPG, LMF1, LNX1, LOC440335, LRFN4, LRP12, LTF, LUM,
LZTS2, MAGEA3, MANEAL, MAP3K10, MAP3K9, MAP7D3, MARVELD3, MBD1, MCAM, MED20, MED31, MED6, MFSD1, MGST1, MICAL2, MLLT10, MMRN1, MON2, MRPS18A, MRRF, MSMP, MT1H, MTBP, MTMR14, MTREX,
MUC5AC, MUC5B, MUC6, MYL2, MYLK, MYO7A, NAA38, NACA2, NBL1, NDOR1, NDRG1, NDST1, NEDD4L, NELFE, NET1, NFIB, NKX3-1, NOD1, NOG, NOS2, NOTCH1, NOX1, NOX5, NPPA, NPR3,
NR2C2, NSUN3, NT5C3A, NTF4, NUDT16L1, ODF2L, OGFOD3, OR51E1, OR51E2, ORAI1, ORMDL2, OTOGL, OTUD7B, OTULIN, P2RX2, P2RY12, P2RY2, P3H1, P4HA3, PAFAH2, PAK1IP1, PAXIP1, PCDHB13, PCM1, PDE11A,
PDE4D, PDE5A, PDE9A, PDGFC, PDK2, PDLIM7, PDSS1, PEF1, PFDN2, PFDN4, PFKP, PFN2, PHC2, PHETA1, PHF19, PHLDB2, PIGB, PIH1D2, PIK3C2G, PIN4, PIP, PLA2G2A, PLEKHB1, PLEKHM3, PLOD2,
PLPP1, PLTP, PLXDC1, PNMA1, PNRC2, POGLUT2, POLI, POTED, POTEE, PPIB, PPM1M, PPP1CB, PPP1R3F, PPP3CC, PPP4R1, PPT1, PRAC1, PRELID2, PRLR, PRNP, PROCR, PRSS1, PRSS8, PSMA1, PSMC1,
PTEN, PTGDS, PTGS2, PTN, PTPRG, PTX3, PUS10, PUS7L, QTGAL, RAB27B, RAB37, RABIF, RAI14, RANBP1, RANBP9, RANGRF, RARRES2, RASD2, RASL12, RASSF6, RBCK1, RBM25, RBM28, RBM44, RBPMS2,
RCAN3, RDH11, RET, RHBDF2, RHCG, RIPK1, RIPK2, RIPK3, RLN1, RLN2, RNASE1, RNASEK, RNF14, RNF144B, RORA, RPA1, RPE65, RPL17, RPL21, RPL31, RPL35, RPL41, RPL5, RPLP2, RPS11,
RPS17, RPS26, RPS28, RSRC1, RUSF1, S100A12, S100A2, S100A4, S100Z, S1PR1, SACK1H, SAMD9, SARNP, SAXO6, SCAF11, SCAPER, SCARB1, SCARF1, SCARF2, SCD5, SCFD2, SCNN1A, SCNN1B, SCNN1D, SDF4,
SECISBP2L, SEL1L3, SELE, SEMG1, SERBP1, SERPINB5, SFN, SFXN1, SH2D4A, SHARPIN, SHISA3, SIAH1, SIKE1, SIRT1, SKIL, SLA2, SLC10A7, SLC13A4, SLC16A10, SLC23A1, SLC24A5, SLC25A27, SLC25A3, SLC25A45, SLC26A2,
SLC2A4RG, SLC2A5, SLC39A2, SLC44A2, SLC45A3, SLC4A4, SLC4A7, SLC6A6, SLCO2A1, SLIRP, SMAD3, SMAD7, SMCO3, SMIM14, SMN1, SMN2, SNN, SNRNP70, SOX11, SOX12, SP8, SPC25, SPDEF, SPHK2, SPINK5,
SPMIP8, SRP14, SRPX, SRSF7, SSR3, ST14, STEAP2, STOX1, STX4, STYX, SUB1, SULF1, SUMF1, SUMF2, SUPT20H, SUSD2, TACC2, TADA1, TAF5, TBXA2R, TCAP, TCERG1, TECR, TES, TFAP2A,
TGFB3, TGFBR1, TGM2, TGM4, TGOLN2, THAP12, THBS1, TLL1, TLR2, TLR5, TMEM11, TMEM126A, TMEM147, TMEM156, TMEM168, TMEM182, TMEM204, TMEM254, TMEM53, TMEM68, TMEM71, TMPRSS2, TNFAIP1, TNFAIP2, TNFRSF10D,
TNFRSF25, TNFRSF6B, TOB1, TOMM6, TOR3A, TP63, TPM2, TRA2A, TRAPPC11, TRAPPC2, TRMT10C, TRMT112, TRPC4AP, TRPM4, TRPM8, TRPS1, TRPV4, TSC2, TSC22D3, TSEN34, TSPAN31, TWF1, TXNDC17, TYW1, UBAC1,
UBE2E2, UBE2G1, UBE3B, UGT2A1, UGT2B17, UTP15, UTP6, VANGL1, VCAM1, VCL, VCPKMT, VDR, VIP, VIPR1, VPS35, VPS37A, VTCN1, VWA1, VWF, WASHC3, WDR26, WDR83OS, WFDC1, WNT7B, WWC2,
YIPF5, ZBTB10, ZBTB46, ZBTB8A, ZFPM2, ZGLP1, ZMYND19, ZNF100, ZNF18, ZNF207, ZNF211, ZNF300, ZNF335, ZNF385A, ZNF385B, ZNF385D, ZNF419, ZNF510, ZNF552, ZNF567, ZNF577, ZNF580, ZNF626, ZNF638, ZNF672,
ZNF71, ZNF746, ZNF768, ZNF776, ZNF814, ZNF879, ZNHIT3, ZRANB1, ZWILCH
